# Ssh1 translocon complex

Organism: Homo sapiens
Source: Harmonizome dataset GO Cellular Component Annotations 2023
Set type: cellular component
Association: gene-cellular component associations from curated gene annotations
Measurement: association by literature curation

A translocon complex that contains a core heterotrimer of alpha, beta and gamma subunits, and may contain additional proteins (translocon-associated proteins or TRAPs); in budding yeast the core proteins are Ssh1p, Sbh2p, and Sss1p. The Ssh1 translocon complex is involved in the cotranslational pathway of protein transport across the ER membrane, and recognizes proteins bearing strongly hydrophobic signal sequences. (Gene Ontology, GO_0071261)

Genes (1):
SEC61G

Link: http://amigo.geneontology.org/amigo/term/GO:0071261
